Regulator: GTF2H3 (general transcription factor IIH subunit 3)
Species: Homo sapiens
Database: RegNetwork

Targets (1):
- ERCC3 (ERCC excision repair 3, TFIIH core complex helicase subunit)
